Relations of Homo sapiens CEP41 in MSigDB transcription factor motif sets, through Pathway Commons

CEP41 has its expression controlled by AR; CEBPA; CEBPB; ELK1; FOXM1; FOXO4; LEF1; MSX1; MTF1; MYOD1; POU2F1; RFX1; SP1; STAT5A; STAT5B; TAL1; TCF3; VSX1.